mammary gland duct morphogenesis
Macaca mulatta, Gene Ontology annotations

The process in which anatomical structures of the mammary ducts are generated and organized. Mammary ducts are epithelial tubes that transport milk.

Identifier: GO:0060603
Parent terms: is a epithelial tube morphogenesis; part of mammary gland morphogenesis; part of mammary gland epithelium development
Child terms with annotated genes: branching involved in mammary gland duct morphogenesis (2)
Aspect: biological process
Evidence codes: IEA electronic annotation

Genes annotated directly (2):
- A0A1D5QGH4: involved in, IEA
- PERP (p53 apoptosis effector related to PMP22): involved in, IEA

Further genes annotated to more specific terms (2):
- CSMD1 (CUB and Sushi multiple domains 1)
- EPHA2 (EPH receptor A2)
